Organism: Saccharomyces cerevisiae
Source: YeastEnrichr library GO Cellular Component 2018
Set type: genes annotated to a Gene Ontology cellular component

Genes (40):
- ARX1 (putative hydrolase)
- CTK1 (cyclin-dependent serine/threonine protein kinase CTK1)
- CTK2 (Ctk2p)
- CTK3 (Ctk3p)
- DCC1 (Dcc1p)
- GCN4 (amino acid starvation-responsive transcription factor GCN4)
- HAP5 (Hap5p)
- HRP1 (Hrp1p)
- IPI1 (Ipi1p)
- IPI3 (chromatin-binding/pre-rRNA-processing protein IPI3)
- LHP1 (tRNA maturation protein LHP1)
- MDY2 (Mdy2p)
- MLP1 (Mlp1p)
- MLP2 (Mlp2p)
- MRT4 (ribosome assembly factor MRT4)
- NAF1 (RNA-binding snoRNP assembly protein)
- NOC2 (mRNA-binding ribosome synthesis protein NOC2)
- NOC3 (Noc3p)
- NOG2 (putative GTPase NOG2)
- NOP19 (Nop19p)
- OPI1 (transcriptional regulator OPI1)
- PAP1 (polynucleotide adenylyltransferase PAP1)
- PXR1 (telomerase inhibitor)
- RAD23 (Rad23p)
- REA1 (AAA family ATPase midasin)
- REB1 (DNA-binding protein REB1)
- RIX1 (Rix1p)
- RNT1 (ribonuclease III)
- RPB3 (DNA-directed RNA polymerase II core subunit RPB3)
- RRP43 (exosome non-catalytic core subunit RRP43)
- RRS1 (ribosome biogenesis protein RRS1)
- RSA1 (Rsa1p)
- SEC13 (GTPase-activating protein SEC13)
- SHQ1 (Hsp90 cochaperone SHQ1)
- SPB4 (ATP-dependent RNA helicase SPB4)
- SRP1 (karyopherin alpha)
- STE12 (homeodomain family transcription factor STE12)
- SUS1 (Sus1p)
- UTP20 (Utp20p)
- YAP7 (Yap7p)

Set: nucleoplasm (GO:0005654)
